# NADPH regeneration

Organism: Rattus norvegicus
Source: Gene Ontology annotations
Aspect: biological process
Evidence codes: IDA direct assay; IEA electronic annotation; IMP mutant phenotype; ISO sequence orthology

A metabolic process that replenishes the cellular or compartmental pool of NADPH by transfer of reducing equivalents from a donor substrate to NADP+, independent of the route or compartment involved.

Genes annotated directly (7):
- Aco1 (aconitase 1): involved in, ISO
- Aldh1l1 (aldehyde dehydrogenase 1 family, member L1): involved in, IDA PMID:1848231; ISO
- Aldh1l2 (aldehyde dehydrogenase 1 family, member L2): involved in, IEA; ISO
- G6pd (glucose-6-phosphate dehydrogenase): involved in, ISO
- Idh1 (isocitrate dehydrogenase (NADP(+)) 1): involved in, IEA; ISO
- Nnt (nicotinamide nucleotide transhydrogenase): involved in, IMP PMID:22198343
- Pgd (phosphogluconate dehydrogenase): involved in, IEA; ISO

Further genes annotated to more specific terms (14):
- Prps1l3 (phosphoribosyl pyrophosphate synthetase 1-like 3)
- Pgls (6-phosphogluconolactonase)
- Prps2 (phosphoribosyl pyrophosphate synthetase 2)
- Acacb (acetyl-CoA carboxylase beta)
- Rbks (ribokinase)
- Tktl2 (transketolase-like 2)
- Rpe (ribulose-5-phosphate-3-epimerase)
- Shpk (sedoheptulokinase)
- Taldo1 (transaldolase 1)
- H6pd (hexose-6-phosphate dehydrogenase (glucose 1-dehydrogenase))
- Prps1l1 (phosphoribosyl pyrophosphate synthetase 1-like 1)
- Tkt (transketolase)
- Prps1 (phosphoribosyl pyrophosphate synthetase 1)
- Rpia (ribose 5-phosphate isomerase A)

Identifier: GO:0006740
Synonyms: NADP (reduced) regeneration; NADPH replenishment; reduced NADP regeneration; reduced nicotinamide adenine dinucleotide phosphate regeneration
Parent terms: is a generation of precursor metabolites and energy; is a NADP+ metabolic process
Child terms with annotated genes: pentose-phosphate shunt (16); pentose-phosphate shunt, oxidative branch (4)
